Glucose measurement
Homo sapiens, Enrichr library DisGeNET

Set type: genes associated with a disease
Resource: https://www.disgenet.org

Genes (20):
- ATP2B1 (ATPase plasma membrane Ca2+ transporting 1)
- BAZ1B (bromodomain adjacent to zinc finger domain 1B)
- CERT1 (ceramide transporter 1)
- FADS1 (fatty acid desaturase 1)
- FTO (FTO alpha-ketoglutarate dependent dioxygenase)
- G6PC2 (glucose-6-phosphatase catalytic subunit 2)
- GCKR (glucokinase regulator)
- HMGCS2 (3-hydroxy-3-methylglutaryl-CoA synthase 2)
- ITPK1 (inositol-tetrakisphosphate 1-kinase)
- LIPC (lipase C, hepatic type)
- MAML3 (mastermind like transcriptional coactivator 3)
- PLCG1 (phospholipase C gamma 1)
- POLK (DNA polymerase kappa)
- SEMA5B (semaphorin 5B)
- SIK3 (SIK family kinase 3)
- SLC30A3 (solute carrier family 30 member 3)
- SUGP1 (SURP and G-patch domain containing 1)
- TCF7L2 (transcription factor 7 like 2)
- ZCCHC8 (zinc finger CCHC-type containing 8)
- ZFHX3 (zinc finger homeobox 3)
